response to water
Rattus norvegicus, Gene Ontology annotations

Any process that results in a change in state or activity of a cell or an organism (in terms of movement, secretion, enzyme production, gene expression, etc.) as a result of a stimulus reflecting the presence, absence, or concentration of water.

Identifier: GO:0009415
Synonyms: response to water stimulus
Parent terms: is a response to acid chemical; is a response to abiotic stimulus; is a response to oxygen-containing compound
Child terms with annotated genes: response to humidity (2); response to water deprivation (6); response to hydrostatic pressure (11); cellular response to water stimulus (9)
Aspect: biological process
Evidence codes: IEA electronic annotation; ISO sequence orthology

Genes annotated directly (1):
- Pkd2l1 (polycystin 2 like 1, transient receptor potential cation channel): involved in, IEA; ISO

Further genes annotated to more specific terms (19):
- Dmkn (dermokine)
- Pik3ca (phosphatidylinositol-4,5-bisphosphate 3-kinase, catalytic subunit alpha)
- Sncg (synuclein, gamma)
- Lrrc25 (leucine rich repeat containing 25)
- Jund (JunD proto-oncogene, AP-1 transcription factor subunit)
- Flg (filaggrin)
- Atp2b4 (ATPase plasma membrane Ca2+ transporting 4)
- Sipa1 (signal-induced proliferation-associated 1)
- Lrp11 (LDL receptor related protein 11)
- Ntrk1 (neurotrophic receptor tyrosine kinase 1)
- Aqp2 (aquaporin 2)
- Col18a1 (collagen type XVIII alpha 1 chain)
- Krt8 (keratin 8)
- Fas (Fas cell surface death receptor)
- Avpr1a (arginine vasopressin receptor 1A)
- Umod (uromodulin)
- Cyp19a1 (cytochrome P450, family 19, subfamily a, polypeptide 1)
- Plec (plectin)
- Myc (MYC proto-oncogene, bHLH transcription factor)
